microRNA set: positive regulation of gene silencing by miRNA
Species: Homo sapiens
Database: miEAA, miRPathDB GO Biological process mature

microRNAs (23):
hsa-let-7a-5p, hsa-miR-1207-5p, hsa-miR-125a-5p, hsa-miR-125b-5p, hsa-miR-126-5p, hsa-miR-130b-3p, hsa-miR-133b, hsa-miR-148a-3p, hsa-miR-200a-3p, hsa-miR-21-5p, hsa-miR-219a-5p, hsa-miR-223-3p, hsa-miR-29b-1-5p, hsa-miR-29b-3p, hsa-miR-31-3p, hsa-miR-34a-5p, hsa-miR-34c-3p, hsa-miR-448, hsa-miR-4763-3p, hsa-miR-4795-3p, hsa-miR-574-3p, hsa-miR-590-5p, hsa-miR-92a-1-5p
